Organism: Saccharomyces cerevisiae S288C
Source: Gene Ontology annotations
Aspect: molecular function
Evidence codes: IBA biological aspect of ancestor; IDA direct assay; IGI genetic interaction

Genes annotated directly (3):
- DIF1 (Dif1p): enables, IBA
- HUG1 (Hug1p): enables, IGI with RNR2 PMID:25378334
- SML1 (ribonucleotide reductase inhibiting protein SML1): enables, IDA (has input RNR1) PMID:10593972; IDA (has input RNR1) PMID:27155231

GO term: ribonucleoside-diphosphate reductase inhibitor activity
Binds to and stops, prevents or reduces the activity of ribonucleoside-diphosphate reductase.
Identifier: GO:1990846
Parent terms: is a enzyme inhibitor activity
